GO0050728 negative regulation of inflammatory response
Homo sapiens, miEAA, miRWalk GO mature

microRNAs (59):
hsa-miR-107, hsa-miR-196a-5p, hsa-miR-15b-5p, hsa-miR-192-5p, hsa-let-7e-5p, hsa-miR-21-5p, hsa-miR-181c-5p, hsa-miR-130a-3p, hsa-miR-17-5p, hsa-miR-221-3p, hsa-miR-484, hsa-miR-10b-5p, hsa-miR-34a-5p, hsa-miR-615-3p, hsa-miR-760, hsa-miR-155-5p, hsa-miR-24-3p, hsa-miR-940, hsa-miR-125b-5p, hsa-miR-193b-3p, hsa-miR-145-5p, hsa-miR-124-3p, hsa-miR-135b-5p, hsa-miR-132-3p, hsa-miR-125a-5p,
hsa-miR-30a-5p, hsa-miR-1260b, hsa-miR-137-3p, hsa-miR-346, hsa-miR-320a-3p, hsa-miR-421, hsa-miR-28-5p, hsa-miR-103a-3p, hsa-miR-26b-5p, hsa-miR-504-5p, hsa-miR-191-5p, hsa-miR-200a-3p, hsa-miR-128-3p, hsa-let-7a-5p, hsa-miR-1-3p, hsa-miR-744-5p, hsa-miR-25-3p, hsa-miR-98-5p, hsa-let-7d-5p, hsa-miR-29a-3p, hsa-miR-197-3p, hsa-miR-92a-3p, hsa-miR-378a-3p, hsa-miR-18a-5p, hsa-miR-30b-5p,
hsa-miR-335-5p, hsa-miR-296-3p, hsa-miR-215-5p, hsa-miR-126-3p, hsa-miR-143-3p, hsa-miR-1301-3p, hsa-miR-423-3p, hsa-miR-100-5p, hsa-miR-613
